Kinome_308
Homo sapiens, DSigDB

Evidence: kinase inhibitor profiling, Roche panel

Targets (3):
- CDC7 (cell division cycle 7): Ki 0.794328 nM
- CDK8 (cyclin dependent kinase 8): Ki 7.94328 nM
- CLK4 (CDC like kinase 4): Ki 7.94328 nM
